Organism: Rattus norvegicus
Source: miEAA, GO Annotations indirect mature

microRNAs (9):
- rno-let-7d-5p
- rno-miR-10b-5p
- rno-miR-124-3p
- rno-miR-134-5p
- rno-miR-150-5p
- rno-miR-206-3p
- rno-miR-290
- rno-miR-342-3p
- rno-miR-376b-5p

microRNA set: negative regulation of synaptic transmission, GABAergic (GO:0032229)
